gamma-tubulin ring complex
Xenopus tropicalis, Gene Ontology annotations

A complex of gamma tubulin and associated proteins thought to be formed by multimerization of gamma-tubulin small complexes. An example of this structure is found in Schizosaccharomyces pombe.

Identifier: GO:0000931
Synonyms: gamma-TuRC
Parent terms: is a gamma-tubulin complex
Aspect: cellular component
Evidence codes: IBA biological aspect of ancestor; IEA electronic annotation; ISS sequence or structural similarity

Genes annotated directly (3):
- tubg1 (tubulin gamma 1): part of, IBA
- mzt1 (mitotic spindle organizing protein 1): part of, IEA; IBA
- mzt2b (mitotic spindle organizing protein 2B): part of, ISS
